Organism: Bos taurus
Source: Gene Ontology annotations
Aspect: molecular function
Evidence codes: IBA biological aspect of ancestor; IEA electronic annotation

Genes annotated directly (2):
- RXRA (retinoid X receptor alpha): enables, IEA
- RXRG (retinoid X receptor gamma): enables, IBA

GO term: retinoic acid-responsive element binding
Binding to a retinoic acid-responsive element, a variable direct repeat of the sequence PuGGTCA spaced by five nucleotides (DR5) found in the promoters of retinoic acid-responsive genes, to which retinoic acid receptors bind.
Identifier: GO:0044323
Synonyms: RARE binding
Parent terms: is a RNA polymerase II cis-regulatory region sequence-specific DNA binding
